Organism: Mus musculus
Source: MSigDB 2026.2.Mm, Mammalian Phenotype Ontology

Members (91):
Ofd1 Emsy Sfn Rdh10 Hacd2 Pitx1 Rad51d Bmp7 Tbx3 Arid3a Lrp4 Tbx4 Reck En1 Csnk2a1 Sfr1 Smo Gpr161 Myo18a Rpgrip1l Vegfa Fgfr2 Piezo1 Fgfr1 Fbxl19
Mycn Tctn2 Kif7 Dync2i2 T Elp1 Sall4 Fuz Togaram1 Tmem132a Ddrgk1 Sirt1 Uqcc3 Grem1 Intu Rbl2 Gdf5 Hus1 Sp8 Hand2 Rexo1 Dkk1 Vcl Mdga2 Tbx15
Alx4 Hand1 Nog Katnb1 Tmem107 Alg10 Chuk P4ha1 Gdf11 Rspo2 Vhl Gas1 Aldh1a2 Ift140 Pigq Tcf7l1 Lipt2 Rab34 Gli3 Mecom Pcsk5 St14 Wdr19 Fgf10 Sufu
Ccnf Lrp1 Pbx1 Tsc1 Jag2 Lrp6 Ube2f Cpox Cox7c Ift88 Bloc1s2 Dnajc16 Stip1 Trp63 Osr1 Fn1

Gene set: MP_ABNORMAL_LIMB_BUD_MORPHOLOGY
any structural anomaly of the mesenchymal outgrowth on the lateral trunk of the embryo that develops into the limbs
Exact source: MP:0005650
